# Increased femoral anteversion

Organism: Homo sapiens
Source: Human Phenotype Ontology gene annotations

An increased degree of femoral version, which is defined as the angular difference between axis of femoral neck and transcondylar axis of the knee. Thus, femoral anteversion is an inward twisting of the femur that causes the knees and feet to turn inward.

Genes with this phenotype in their diseases (5):
- KIFBP (kinesin family binding protein): Goldberg-Shprintzen syndrome (OMIM:609460, 1/5)
- SLC26A2 (solute carrier family 26 member 2): Atelosteogenesis type II (ORPHA:56304, frequent)
- MADD (MAP kinase activating death domain): neurodevelopmental disorder with dysmorphic facies, impaired speech, and hypotonia (OMIM:619005, 1/9)
- GABBR1 (gamma-aminobutyric acid type B receptor subunit 1): neurodevelopmental disorder with language delay and variable cognitive abnormalities (OMIM:620502, 1/4)
- UBAP2L (ubiquitin associated protein 2 like): neurodevelopmental disorder with impaired language, behavioral abnormalities, and dysmorphic facies (OMIM:620494, 2/2)

Identifier: HP:0012427
Synonyms: Excessive femoral anteversion; Increased femoral neck anteversion; Internally rotated hips
Parent terms: is a Abnormal femoral torsion
